microRNA set: potassium ion binding (GO:0030955)
Species: Homo sapiens
Database: miEAA, GO Annotations indirect mature

microRNAs (182):
hsa-let-7b-5p, hsa-miR-1-3p, hsa-miR-100-5p, hsa-miR-10a-5p, hsa-miR-122-5p, hsa-miR-1226-5p, hsa-miR-1233-3p, hsa-miR-124-3p, hsa-miR-1250-5p, hsa-miR-1252-5p, hsa-miR-125a-5p, hsa-miR-1260b, hsa-miR-1271-3p, hsa-miR-1281, hsa-miR-1289, hsa-miR-130b-5p, hsa-miR-140-5p, hsa-miR-146a-3p, hsa-miR-155-3p, hsa-miR-16-5p, hsa-miR-18a-5p, hsa-miR-1911-3p, hsa-miR-1914-5p, hsa-miR-193b-3p, hsa-miR-196a-5p,
hsa-miR-197-3p, hsa-miR-19a-3p, hsa-miR-19b-3p, hsa-miR-206, hsa-miR-21-5p, hsa-miR-214-3p, hsa-miR-22-3p, hsa-miR-221-5p, hsa-miR-23b-3p, hsa-miR-24-3p, hsa-miR-2682-5p, hsa-miR-26a-5p, hsa-miR-26b-5p, hsa-miR-29b-3p, hsa-miR-301a-5p, hsa-miR-301b-5p, hsa-miR-302b-3p, hsa-miR-30c-5p, hsa-miR-30d-5p, hsa-miR-3124-3p, hsa-miR-3125, hsa-miR-3149, hsa-miR-3155a, hsa-miR-3155b, hsa-miR-3158-5p,
hsa-miR-3160-5p, hsa-miR-3187-3p, hsa-miR-3190-3p, hsa-miR-3191-5p, hsa-miR-3202, hsa-miR-320a-3p, hsa-miR-339-5p, hsa-miR-340-5p, hsa-miR-34a-5p, hsa-miR-34b-5p, hsa-miR-34c-5p, hsa-miR-3606-3p, hsa-miR-3614-5p, hsa-miR-3616-3p, hsa-miR-3619-5p, hsa-miR-3660, hsa-miR-3672, hsa-miR-3685, hsa-miR-381-3p, hsa-miR-384, hsa-miR-3916, hsa-miR-3921, hsa-miR-3926, hsa-miR-409-5p, hsa-miR-411-5p,
hsa-miR-4279, hsa-miR-4282, hsa-miR-4287, hsa-miR-4291, hsa-miR-4433a-3p, hsa-miR-4435, hsa-miR-4436b-3p, hsa-miR-4453, hsa-miR-4467, hsa-miR-4476, hsa-miR-449a, hsa-miR-449b-5p, hsa-miR-449c-5p, hsa-miR-4514, hsa-miR-4524a-3p, hsa-miR-4524b-3p, hsa-miR-4526, hsa-miR-4533, hsa-miR-4538, hsa-miR-455-5p, hsa-miR-4632-5p, hsa-miR-4642, hsa-miR-4645-5p, hsa-miR-4653-5p, hsa-miR-4673,
hsa-miR-4685-3p, hsa-miR-4686, hsa-miR-4690-5p, hsa-miR-4692, hsa-miR-4701-5p, hsa-miR-4714-3p, hsa-miR-4716-5p, hsa-miR-4720-5p, hsa-miR-4721, hsa-miR-4722-5p, hsa-miR-4746-3p, hsa-miR-4753-3p, hsa-miR-4755-3p, hsa-miR-4768-3p, hsa-miR-4768-5p, hsa-miR-4778-3p, hsa-miR-4781-3p, hsa-miR-4786-5p, hsa-miR-4793-5p, hsa-miR-4799-3p, hsa-miR-484, hsa-miR-5088-3p, hsa-miR-513a-3p, hsa-miR-513c-3p, hsa-miR-5193,
hsa-miR-5196-3p, hsa-miR-548au-3p, hsa-miR-548s, hsa-miR-550a-3-5p, hsa-miR-550a-5p, hsa-miR-550b-2-5p, hsa-miR-5588-5p, hsa-miR-587, hsa-miR-588, hsa-miR-605-5p, hsa-miR-6124, hsa-miR-615-3p, hsa-miR-6500-3p, hsa-miR-651-3p, hsa-miR-660-3p, hsa-miR-6719-3p, hsa-miR-6730-3p, hsa-miR-6735-5p, hsa-miR-6749-3p, hsa-miR-675-5p, hsa-miR-6753-5p, hsa-miR-6757-5p, hsa-miR-6758-5p, hsa-miR-6779-3p, hsa-miR-6795-3p,
hsa-miR-6809-3p, hsa-miR-6817-3p, hsa-miR-6823-5p, hsa-miR-6826-3p, hsa-miR-6832-5p, hsa-miR-6833-3p, hsa-miR-6845-3p, hsa-miR-6856-5p, hsa-miR-6859-5p, hsa-miR-6864-3p, hsa-miR-6868-5p, hsa-miR-6870-3p, hsa-miR-6873-3p, hsa-miR-6875-3p, hsa-miR-6876-5p, hsa-miR-6879-5p, hsa-miR-6889-3p, hsa-miR-7110-3p, hsa-miR-7113-3p, hsa-miR-744-5p, hsa-miR-7515, hsa-miR-760, hsa-miR-761, hsa-miR-769-5p, hsa-miR-7843-5p,
hsa-miR-8073, hsa-miR-9-5p, hsa-miR-922, hsa-miR-92a-3p, hsa-miR-93-3p, hsa-miR-942-5p, hsa-miR-99a-5p
